PMC2945784__F2
Homo sapiens, Harmonizome dataset PFOCR Pathway Figure Associations 2024

Cancer signaling pathways affected within the tumor (Pathway Figure Optical Character Recognition, )

Study: PMC2945784
Link: https://pfocr.wikipathways.org/figures/PMC2945784__F2.html
Set type: pathway
Association: protein-pathway associations extracted from figures in published literature
Measurement: association by literature curation

Genes (21):
AKT1 AKT2 EGF EGFR EIF4E GFRA1 HRAS MTOR NKX3-1 NRTN PDGFA PDGFB PDPK1 PTEN RAF1 RB1 RET RPTOR SOS1 SOST TP53
